# N-PHENETHYLCINNAMAMIDE

Organism: Homo sapiens
Source: DGIdb

Targets (5):
- APEX1 (apurinic/apyrimidinic endodeoxyribonuclease 1): DTC
- ATAD5 (ATPase family AAA domain containing 5): DTC
- POLB (DNA polymerase beta): DTC
- POLH (DNA polymerase eta): DTC
- RECQL (RecQ like helicase): DTC
